microRNA set: sulfur compound metabolic process
Species: Homo sapiens
Database: miEAA, miRPathDB GO Biological process mature

microRNAs (1):
hsa-miR-191-5p
